Organism: Homo sapiens
Source: Enrichr library huMAP
Set type: proteins that physically interact with the named protein or belong to its complex
Resource: http://proteincomplexes.org/

Genes (14):
RBM25, ZC3H18, PRPF40A, RNPS1, U2AF2, SRSF1, SRSF6, SRRM2, SNRPD2, BCLAF1, PSIP1, KPNB1, TRA2B, SRSF7

Set: IPO7
